# DNA damage response

Organism: Sus scrofa
Source: Gene Ontology annotations
Aspect: biological process
Further genes annotated only to more specific terms: 350
Evidence codes: IBA biological aspect of ancestor; IEA electronic annotation; ISS sequence or structural similarity

Any process that results in a change in state or activity of a cell (in terms of movement, secretion, enzyme production, gene expression, etc.) as a result of a stimulus indicating damage to its DNA from environmental insults or errors during metabolism.

Genes annotated directly (9):
- BRAT1 (BRCA1 associated ATM activator 1): involved in, IEA; IBA
- CGAS (cyclic GMP-AMP synthase): involved in, ISS; IBA; IEA
- FH (fumarate hydratase): involved in, ISS
- FOXO1 (forkhead box O1): involved in, ISS
- MDC1 (mediator of DNA damage checkpoint 1): involved in, IEA; IBA
- MYC (MYC proto-oncogene, bHLH transcription factor): involved in, IEA; ISS
- TIPIN (TIMELESS interacting protein): involved in, IEA; IBA
- TP53 (tumor protein p53): involved in, ISS
- VCP (valosin containing protein): involved in, IEA; ISS

Genes annotated directly: involved in, IEA (152):
CIB1, BBC3, PARP2, XRCC5, NEIL2, NPAS2, MAPKAPK2, NSMCE4A, PSEN1, MBD4, SPINDOC, ERCC6L2, TOPBP1, BCLAF1, NKX3-1, YAP1, TRIM28, MSL2, WAC, STXBP4, DYRK2, RAD18, RBX1, BATF, POLQ,
SMARCAL1, MTREX, CCND1, TIMELESS, CASP9, HERC2, CENPS, INO80, FMN2, SAMHD1, NFATC2, MORC2, MAPK15, PCLAF, NSMCE1, TOPORS, BLM, NABP2, SMC6, SPRTN, MCM9, HPF1, NBN, ZDHHC20, RNF169,
ALKBH8, PHF13, NOP53, ATM, HROB, INIP, TIGAR, BCL3, KAT5, CBX1, WDR48, SIRT4, CDK1, ATAD3A, TRAIP, METTL3, APLF, WRN, ATF2, RAD9A, ENDOG, NRDE2, USP47, ANKLE1, PIDD1,
RAD17, FBH1, ALKBH7, RNF8, BABAM2, STK38, MCM8, FBXO45, PAXX, ZBTB38, DCUN1D5, UBQLN4, FBXO31, GNB1L, RFWD3, PMAIP1, ABL1, HMCES, FANCL, ATR, PIAS1, APC, BRSK1, GFI1, RIF1,
USP10, TAOK3, ZBTB1, ZRANB3, UBR5, SPDYA, NABP1, XIAP, KDSR, MCM10, BCCIP, UFL1, FAM111A, NIPBL, INTS3, BRCA1, CIP2A, REV3L, CHEK1, USP16, TP73, RPA1, MCM7, PARP1, POLK,
SETX, WDR76, PNKP, NUPR2, ACER2, RAD51AP1, FBXO5, TAOK1, TTC5, ZBTB40, NFAT5, PSME4, VCPIP1, CTLA4, USP51, DDX11, ERCC8, NEIL1, MNDA, BOD1L1, TOP2A, DTL, PRKDC, BRCA2, POLB,
TAOK2, SPIDR

Genes annotated directly: involved in, IBA (18):
A0A287A3T5 CUL4B FANCF FANCI FBXW4 IGHMBP2 PLK5 POLE3 PPP4R3A PPP4R3B PPP4R3C SHPRH TRIP12 UBA6 UBA7 VRK1 VRK2 VRK3

Genes annotated directly: involved in, IBA; IEA (27):
PAXIP1, SUSD6, SLF1, FANCG, MEN1, CDKN1A, ZDHHC16, CDKN2AIP, SMG1, UBE2T, CUL4A, CHD1L, STK11, FAAP20, MACROD2, KIN, ETAA1, MACROD1, H2AX, PLK3, OARD1, HELB, SLF2, BAZ1B, UBA1,
CHCHD6, DCPH1

Identifier: GO:0006974
Synonyms: cellular DNA damage response; cellular response to DNA damage stimulus; response to genotoxic stress
Parent terms: is a cellular response to stress
Child terms with annotated genes: DNA repair (351); DNA damage tolerance (26); intrinsic apoptotic signaling pathway in response to DNA damage (37); signal transduction in response to DNA damage (101); telomere maintenance in response to DNA damage (8); DNA repair-dependent chromatin remodeling (19); broken chromosome clustering (2)
